# PMC9550700-10142 2022 864 MOESM3 ESM.xlsx-STRING PPI Stats Down--Supplementary File S2 PPI Network By STRING Database For Down-Regulated DEGs In HD High Diarrhoea

Organism: Homo sapiens
Source: Enrichr library Rummagene signatures
Set type: gene sets mined from supplementary tables of open-access papers
Resource: https://rummagene.com/

Labelled down (37):
ACACB, ACTA1, ACTN2, BFSP1, BMP4, BMPR1B, CACNB2, CAP2, CAV3, CYFIP1, CYFIP2, DES, DYNC1I1, FRZB, HAND2, KCNN2, MYH11, MYL9, MYLK, MYO18B, MYOM1, NCKAP1, NCKAP1L, NOG, PDZRN4,
PRDM8, PRKG1, RBM24, RBPMS2, ROBO2, RYR3, SLC2A4, SLC4A3, SPEG, TPM2, WASF1, ZBTB20

Study: PMC9550700
